Organism: Homo sapiens
Source: Harmonizome dataset NURSA Protein-Protein Interactions
Set type: interacting protein
Association: protein-protein associations by co-occurrence of proteins in complexes recovered using IP-MS
Measurement: protein complex by immuno-precipitation followed by mass spectrometry

Genes (2):
OSBPL9, OSBPL11

Gene list: OSBPL10
oxysterol binding protein-like 10. This gene encodes a member of the oxysterol-binding protein (OSBP) family, a group of intracellular lipid receptors. Like most members, the encoded protein contains an N-terminal pleckstrin homology domain and a highly conserved C-terminal OSBP-like sterol-binding domain. Multiple transcript variants encoding different isoforms have been found for this gene. [provided by RefSeq, Mar 2010] (NCBI Entrez Gene Database, 114884)
Link: http://www.ncbi.nlm.nih.gov/gene/114884
